Relations of Homo sapiens CNTN6 in curated interaction databases, through Pathway Commons

CNTN6 interacts with CHL1 (BioGRID) [PMID 18046458]; CNTN1 (HPRD) [PMID 14592966]; CNTNAP1 (HPRD) [PMID 14592966]; KCNA2 (HPRD) [PMID 14592966]; KCNAB1 (HPRD) [PMID 14592966]; RTN4 (HPRD) [PMID 14592966].